Familial Hidradenitis Suppurativa
Homo sapiens, Rat Genome Database disease ontology annotations

Identifier: DOID:9008895
Synonyms: familial acne inversa
Parent terms: is a hidradenitis suppurativa
Child terms with annotated genes: Familial Acne Inversa 2 (1); Familial Acne Inversa 1 (1); Familial Acne Inversa 3 (1)
Evidence codes: EXP inferred from experiment

Genes annotated directly (3):
- PSENEN (presenilin enhancer, gamma-secretase subunit): EXP from CTD PMID:20929727
- PSEN1 (presenilin 1): EXP from CTD PMID:20929727
- NCSTN (nicastrin): EXP from CTD PMID:20929727
